Relations of Homo sapiens CCT6B in curated interaction databases, through Pathway Commons

CCT6B interacts with ACADM (BioGRID) [PMID 26344197]; ACMSD (BioGRID) [PMID 33961781]; ACTBL2 (IntAct/BioGRID) [PMID 28514442, 33961781]; ACTC1 (BioGRID) [PMID 30890647]; ACTL6A (IntAct/BioGRID) [PMID 26186194, 28514442, 33961781]; ACTR1A (BioGRID) [PMID 33961781]; ACTR1B (BioGRID) [PMID 26186194, 33961781]; ACTR2 (BioGRID) [PMID 34079125]; ACTRT1 (BioGRID) [PMID 33961781]; ACTRT2 (BioGRID) [PMID 33961781]; ADAM7 (BioGRID) [PMID 33961781]; AGBL4 (BioGRID) [PMID 33961781]; AHSA1 (BioGRID) [PMID 26344197]; ANGPTL7 (BioGRID) [PMID 33961781]; AP3M2 (BioGRID) [PMID 33961781]; ARF1 (DIP) [PMID 21572988]; ASTN2 (BioGRID) [PMID 26186194]; ATG16L1 (BioGRID) [PMID 30196744]; ATP5F1C (BioGRID) [PMID 26344197]; ATP6V1B1 (BioGRID) [PMID 26186194]; B2M (IntAct) [PMID 28169297]; B4GALT2 (BioGRID) [PMID 33961781]; BMI1 (IntAct) [PMID 34316702]; BUB3 (IntAct/BioGRID) [PMID 28514442, 33961781]; C1orf127 (IntAct/BioGRID) [PMID 28514442, 33961781].
CCT6B interacts with CAPN10 (BioGRID) [PMID 33961781]; CCDC8 (DIP) [PMID 21572988]; CCT2 (DIP/BioGRID) [PMID 21572988, 22939629, 26344197, 33961781]; CCT3 (IntAct/DIP/BioGRID) [PMID 21572988, 22939629, 26344197, 28514442, 33961781]; CCT4 (BioGRID) [PMID 22939629, 26344197]; CCT5 (BioGRID) [PMID 22939629, 26344197, 33961781]; CCT6A (DIP/BioGRID) [PMID 21572988, 26344197]; CCT7 (DIP/BioGRID) [PMID 21572988, 26344197, 33961781]; CCT8 (BioGRID) [PMID 26344197]; CDK10 (BioGRID) [PMID 33961781]; CDK11A (IntAct/BioGRID) [PMID 28514442, 33961781]; CDK15 (BioGRID) [PMID 26186194]; CERCAM (BioGRID) [PMID 33961781]; CFAP300 (BioGRID) [PMID 26186194]; CLTC (BioGRID) [PMID 26344197]; CLTCL1 (BioGRID) [PMID 26344197]; COP1 (IntAct/BioGRID) [PMID 28514442, 33961781]; CUL1 (DIP) [PMID 21572988]; CUL2 (DIP) [PMID 21572988]; CUL3 (BioGRID) [PMID 35563538]; CUL7 (DIP) [PMID 21572988]; CYP27A1 (BioGRID) [PMID 26344197]; DAZ2 (BioGRID) [PMID 33961781]; DCAF10 (IntAct/BioGRID) [PMID 28514442]; DCAF11 (IntAct/BioGRID) [PMID 28514442, 33961781].
CCT6B interacts with DCAF4L1 (BioGRID) [PMID 33961781]; DCAF4L2 (BioGRID) [PMID 26186194, 33961781]; DCAF5 (IntAct/BioGRID) [PMID 26186194, 28514442, 33961781]; DCAF7 (IntAct/BioGRID) [PMID 27705803, 33961781]; DCAF8 (IntAct/BioGRID) [PMID 28514442, 33961781]; DCTN5 (BioGRID) [PMID 33961781]; DDB2 (BioGRID) [PMID 33961781]; DNAAF10 (BioGRID) [PMID 26186194, 28561026]; DNAI2 (IntAct/BioGRID) [PMID 28514442, 33961781]; DNAJA1 (BioGRID) [PMID 26344197]; DNAJA4 (BioGRID) [PMID 26344197]; DNASE1L2 (BioGRID) [PMID 26186194, 33961781]; DTL (BioGRID) [PMID 33961781]; DUSP19 (BioGRID) [PMID 28675297]; DUSP21 (BioGRID) [PMID 28675297]; DYNC1I2 (BioGRID) [PMID 28718761]; DYNC2I2 (IntAct/BioGRID) [PMID 28514442, 33961781]; EEF1AKMT3 (BioGRID) [PMID 23349634]; EGLN3 (BioGRID) [PMID 26972000, 33961781]; EIF4B (BioGRID) [PMID 22939629]; EIPR1 (IntAct/BioGRID) [PMID 26186194, 28514442, 33961781]; EPB41L4A (BioGRID) [PMID 33961781]; EZH2 (BioGRID) [PMID 36517590]; FAM83F (BioGRID) [PMID 33961781]; FAM86B2 (BioGRID) [PMID 23349634].
CCT6B interacts with FARSA (BioGRID) [PMID 26186194]; FASN (BioGRID) [PMID 26344197]; FBXW4 (IntAct/BioGRID) [PMID 26186194, 28514442, 33961781]; FBXW5 (BioGRID) [PMID 33961781]; FBXW8 (IntAct/DIP/BioGRID) [PMID 21572988]; FBXW9 (BioGRID) [PMID 33961781]; FOLH1B (BioGRID) [PMID 33961781]; FYCO1 (BioGRID) [PMID 26186194, 33961781]; GAN (BioGRID) [PMID 26460568]; GBA1LP (BioGRID) [PMID 33961781]; GNB1 (BioGRID) [PMID 33961781]; GNB2 (IntAct/BioGRID) [PMID 28514442, 33961781]; GNB5 (BioGRID) [PMID 26186194]; GXYLT2 (BioGRID) [PMID 33961781]; HCFC2 (IntAct/BioGRID) [PMID 28514442, 33961781]; HDAC1 (IntAct/BioGRID) [PMID 28514442, 33961781]; HDAC6 (BioGRID) [PMID 33961781]; HECTD1 (BioGRID) [PMID 33961781]; HECTD3 (BioGRID) [PMID 33961781]; HEXIM1 (BioGRID) [PMID 29845934]; HNF4A (BIND) [PMID 14988562]; HPR (BioGRID) [PMID 33961781]; ICE2 (BioGRID) [PMID 26186194]; IDH3A (BioGRID) [PMID 26344197]; ITPK1 (BioGRID) [PMID 33961781].
CCT6B interacts with KDM4B (IntAct/BioGRID) [PMID 28514442, 33961781]; KLHDC2 (IntAct/BioGRID) [PMID 28514442, 33961781]; KLHDC8A (IntAct/BioGRID) [PMID 28514442, 33961781]; KLHL26 (BioGRID) [PMID 33961781]; KLHL33 (IntAct/BioGRID) [PMID 28514442, 33961781]; KPNA4 (BioGRID) [PMID 26344197]; KRTAP15-1 (BioGRID) [PMID 33961781]; KRTAP19-4 (BioGRID) [PMID 33961781]; LARP7 (BioGRID) [PMID 29845934]; LDHA (BioGRID) [PMID 26344197]; LDHB (BioGRID) [PMID 26344197]; LFNG (BioGRID) [PMID 33961781]; LILRA5 (BioGRID) [PMID 33961781]; LMNB1 (BioGRID) [PMID 35271311]; LOXL4 (IntAct/BioGRID) [PMID 26186194, 28514442, 33961781]; LRRC10 (IntAct/BioGRID) [PMID 28514442, 33961781]; MAGI1 (IntAct) [PMID 28514442]; MAPK10 (IntAct/BioGRID) [PMID 26186194, 28514442, 33961781]; MAPK15 (IntAct/BioGRID) [PMID 28514442, 33961781]; MAPT (IntAct) [PMID 35063084]; MCM2 (BioGRID) [PMID 25963833]; METAP2 (BioGRID) [PMID 33961781]; METTL18 (BioGRID) [PMID 23349634]; METTL27 (BioGRID) [PMID 33961781]; MIOX (BioGRID) [PMID 33961781].
CCT6B interacts with MLST8 (IntAct/BioGRID) [PMID 26186194, 28514442, 33961781]; MMACHC (BioGRID) [PMID 33961781]; MOB4 (IntAct) [PMID 18782753]; MPPED1 (BioGRID) [PMID 26186194, 33961781]; MRPL38 (IntAct/BioGRID) [PMID 28514442, 33961781]; MTMR6 (BioGRID) [PMID 28675297]; MTMR8 (BioGRID) [PMID 28675297]; MYC (BioGRID) [PMID 29467282]; MYH7B (BioGRID) [PMID 33961781]; NUP43 (IntAct/BioGRID) [PMID 26186194, 28514442, 33961781]; OBSL1 (DIP) [PMID 21572988]; ODF1 (IntAct/BioGRID) [PMID 28514442, 33961781]; OXCT2 (BioGRID) [PMID 33961781]; PAXIP1 (BioGRID) [PMID 22990118]; PDCD5 (DIP) [PMID 21572988]; PDCL3 (BioGRID) [PMID 33961781]; PELI3 (BioGRID) [PMID 33961781]; PEX7 (IntAct/BioGRID) [PMID 26186194, 28514442, 33961781]; PFDN5 (DIP) [PMID 21572988]; PGAM4 (BioGRID) [PMID 33961781]; PLA2G15 (BioGRID) [PMID 33961781]; PLAC8L1 (BioGRID) [PMID 33961781]; PLB1 (IntAct/BioGRID) [PMID 28514442, 33961781]; PLBD1 (BioGRID) [PMID 26186194]; PLEKHA4 (BioGRID) [PMID 31091453].
CCT6B interacts with PNPLA1 (IntAct/BioGRID) [PMID 26186194, 28514442, 33961781]; PPP2R2C (IntAct/BioGRID) [PMID 28330616]; PPP2R2D (BioGRID) [PMID 19156129]; PPP4C (BioGRID) [PMID 33961781]; PRDX2 (BioGRID) [PMID 33961781]; PRKN (BioGRID) [PMID 35256949]; PSMC2 (BioGRID) [PMID 26344197]; PTPN11 (BioGRID) [PMID 28675297]; RAB6C (BioGRID) [PMID 33961781]; RAP2C (IntAct/BioGRID) [PMID 28514442, 33961781]; RECQL4 (BioGRID) [PMID 29229926]; RFPL1 (BioGRID) [PMID 33961781]; RHOF (IntAct/BioGRID) [PMID 28514442, 33961781]; RPE65 (IntAct/BioGRID) [PMID 28514442, 33961781]; SEC31B (IntAct/BioGRID) [PMID 26186194, 28514442, 33961781]; SEPTIN12 (IntAct/BioGRID) [PMID 26186194, 28514442, 33961781]; SKIC8 (BioGRID) [PMID 33961781]; SKP1 (DIP) [PMID 21572988]; SMOX (IntAct/BioGRID) [PMID 28514442, 33961781]; SPMIP6 (BioGRID) [PMID 26186194]; STRADB (IntAct/BioGRID) [PMID 28514442, 32707033, 33961781]; STRAP (BioGRID) [PMID 33961781]; STRN (BioGRID) [PMID 18782753]; SUMF2 (BioGRID) [PMID 33961781]; TAF1 (BIND) [PMID 12808131].
CCT6B interacts with TAF1C (BioGRID) [PMID 33961781]; TBL1Y (IntAct/BioGRID) [PMID 28514442, 33961781]; TCP1 (BioGRID) [PMID 22939629, 26344197]; THOC3 (IntAct/BioGRID) [PMID 28514442, 33961781]; TLE2 (BioGRID) [PMID 33961781]; TRIM68 (BioGRID) [PMID 33961781]; TRIP13 (DIP) [PMID 21572988]; TRMT61A (BioGRID) [PMID 33961781]; TTLL1 (BioGRID) [PMID 26186194]; TTLL3 (BioGRID) [PMID 26186194]; TTLL9 (IntAct/BioGRID) [PMID 28514442, 33961781]; TUBA1A (IntAct/BioGRID) [PMID 29568061, 34079125]; TUBA1B (IntAct/BioGRID) [PMID 28514442, 33961781]; TUBA1C (IntAct/BioGRID) [PMID 28514442, 33961781]; TUBA4A (BioGRID) [PMID 33961781]; TUBAL3 (BioGRID) [PMID 26186194, 33961781]; TUBB1 (BioGRID) [PMID 33961781]; TUBB2A (IntAct/BioGRID) [PMID 26186194, 28514442, 33961781]; TUBB2B (BioGRID) [PMID 26186194]; TUBB4A (BioGRID) [PMID 33961781]; TUBB6 (BioGRID) [PMID 33961781]; TUBD1 (BioGRID) [PMID 33961781]; TUBG2 (IntAct/BioGRID) [PMID 28514442, 33961781]; TXNDC9 (BioGRID) [PMID 26186194, 26344197, 33961781]; UBASH3B (BioGRID) [PMID 19380743].
CCT6B interacts with UBE2A (BioGRID) [PMID 28031328]; UQCRC2 (BioGRID) [PMID 26344197]; VBP1 (DIP) [PMID 21572988]; VRTN (BioGRID) [PMID 33961781]; WDR37 (BioGRID) [PMID 26186194]; WDR5B (IntAct/BioGRID) [PMID 28514442, 33961781]; WDR77 (IntAct/BioGRID) [PMID 28514442, 33961781]; WDR83 (IntAct/BioGRID) [PMID 26186194, 28514442, 33961781]; WDR86 (IntAct/BioGRID) [PMID 28514442, 33961781]; WDTC1 (IntAct/BioGRID) [PMID 28514442, 33961781]; WRAP53 (BioGRID) [PMID 33961781]; WWP2 (BioGRID) [PMID 31048545].